C-C motif chemokine 21 receptor activity
Homo sapiens, Gene Ontology annotations

Combining with the C-C motif chemokine 21 (CCL21) and transmitting the signal from one side of the membrane to the other to initiate a change in cell activity.

Identifier: GO:0038121
Parent terms: is a C-C chemokine receptor activity
Aspect: molecular function
Evidence codes: IDA direct assay

Genes annotated directly (1):
- CCR7 (C-C motif chemokine receptor 7): enables, IDA (has input UniProtKB:P84444) PMID:9507024
